Disease: posterior polymorphous corneal dystrophy 1
Species: Danio rerio
Database: Alliance of Genome Resources disease annotations
Description: A posterior polymorphous corneal dystrophy that has material basis in autosomal dominant inheritance of mutation in the OVOL2 gene on chromosome 20p11.23.
Identifier: DOID:0110855
Synonyms: CHED1; corneal endothelial dystrophy 1; corneal endothelial dystrophy 1, autosomal dominant; hereditary polymorphous posterior corneal dystrophy; Maumenee corneal dystrophy; OVOL2-related condition
Parent terms: is a autosomal dominant disease; is a posterior polymorphous corneal dystrophy
Evidence codes: IEA electronic annotation

Associated genes (1):
- vsx1 (visual system homeobox 1 homolog, chx10-like): implicated via orthology, IEA based on VSX1 (Hsa)
